Primary acquired melanosis
Homo sapiens, Enrichr library DisGeNET

Set type: genes associated with a disease
Resource: https://www.disgenet.org

Genes (9):
PIK3CD PIK3CB PIK3CA TERT BRAF KIT FGF23 PIK3CG SLC34A2
